Organism: Candida dubliniensis CD36
Source: Gene Ontology annotations
Aspect: cellular component
Evidence codes: IEA electronic annotation

Genes annotated directly (2):
- CD36_82230: part of, IEA
- CD36_03850 (uncharacterized protein): part of, IEA

GO term: nuclear cyclin-dependent protein kinase holoenzyme complex
Cyclin-dependent protein kinase (CDK) complex found in the nucleus.
Identifier: GO:0019908
Parent terms: is a cyclin-dependent protein kinase holoenzyme complex; is a nuclear protein-containing complex
